mucosa
Homo sapiens, Harmonizome dataset TISSUES Curated Tissue Protein Expression Evidence Scores

A membrane lining all body passages that communicate with the air, such as the respiratory and alimentary tracts, and having cells and associated glands that secrete mucus. (BRENDA Tissue and Enzyme Source Ontology, BTO_0000886)

Set type: tissue
Association: protein-tissue associations by integrating evidence from manual literature curation
Measurement: association by literature curation

Genes (288):
CDC42EP4, ADD3, IGFBP1, KRT24, DDX19A, GOT2, TCEAL3, RAB5B, CTNNAL1, ABL2, ATP2B1, RPL37A, PAQR5, EXD2, TCF12, OCIAD2, EGLN2, DEPP1, ZNF350, GPATCH4, RNF186, WDR55, STRA6, ZNF280D, UBLCP1,
LRRFIP2, LIN54, PPP1R11, P4HTM, URGCP, TP53I3, PLCXD3, TM4SF20, CALML4, ARID1A, LPCAT3, TMTC3, TMEM214, SLC9A8, RPN1, ZNF292, COLEC11, RTL10, MMS22L, PAG1, TMEM106B, ZBTB20, MEP1B, B3GNT6, ILK,
TASP1, MS4A12, PID1, ZFYVE16, SLITRK6, PGM2, MTREX, PIGG, ATP2C2, CHN2, SP110, NIPAL3, RNF213, SEPSECS, GDPD2, BCAT1, B3GNT3, PPP4R3A, CHGA, ELP6, USP38, ATL1, TMED4, PALB2, BAG6,
FOXA3, NCAPG2, AP1AR, LGALS9, CCDC80, THAP1, ZNF385B, NIPBL, LRRCC1, ZNF30, LCN1, HKDC1, CALCOCO2, APRT, DNAH9, TMEM35A, RNF111, LRRC57, METTL25, HDAC11, SYTL4, VSIG10, MFSD11, CREBRF, XAF1,
YTHDF1, ENO1, SLC38A12, ETS1, LRRC41, TMEM39A, DNAH3, PAEP, ST13, TADA3, ZBTB14, ATG5, RNF216, TMEM184B, SCN5A, MICAL2, VPS35, CDC23, MARCHF1, RHOF, FN1, PRRC2A, MSTO1, SLC13A1, RANBP6,
TERF2IP, FA2H, ARHGAP8, CES3, TEAD4, AP4E1, PGPEP1, DOCK10, MDM4, MEPCE, NUP188, CREB3L3, OSBPL8, VIRMA, USP31, VPS45, TPM2, ACSL5, CUL1, SEC11A, LPAR6, NCBP3, GTF3C6, PPP1R14D, CAPZA1,
RASGRP3, FZD6, ZDHHC7, ZRANB3, HERC6, NR3C1, TRAF2, ZNF3, C14orf119, CDHR3, ELN, CD320, CIDEB, DNAH7, MFN1, SCNN1A, SUMF1, DNAH11, ARHGEF38, PRDM10, OGT, MUC12, CXCL14, COG4, HOXB7,
CEACAM7, PYCARD, CERS6, GPHRB, SELENOF, DENND3, NAA25, DHX35, TRMO, CNTLN, NLRP2, PARD3B, PRRC2C, MUC3A, TMIGD1, ODAPH, CCHCR1, RGS7BP, BANK1, ZNF43, ROBO1, HEATR6, APTX, FAM111A, GSTCD,
POF1B, FBXL12, ELP3, ZNF667, SACS, DNAH8, TRMT1, BPIFB1, GYS1, MICAL1, DGLUCY, STAP2, GAST, CRYM, SFRP4, TRAPPC11, TOR4A, RUSC1, ZNF57, EGR2, C18orf54, DYNC1I2, MUC4, ASAP3, CIAO1,
ZKSCAN2, FAM13A, IDH1, DCAF10, RIC8A, SMIM15, DNAH10, LRRTM3, MAGI3, S100A12, ARHGAP30, MIGA1, CSF1, LMBRD2, TMEM134, DENND1C, YIPF4, IL17RE, SEC31A, ANKRD49, TTC38, DNAH1, UGT2A1, TMEM196, ENPP3,
AKAP9, GPHRA, OLFML2B, COPA, ELAPOR1, SCNN1D, SPRR3, ZC3HAV1, IPCEF1, MGAM, WLS, CTSE, OLFML3, ITGB1, PYY, PPP1CB, AHCYL2, GIMAP6, MLLT6, ESR2, TMEM260, PLA2G2A, NABP1, C11orf52, CRISP3,
TMEM170A, RNF20, HHLA2, PEX26, CHD8, SNX7, NXPE2, SUSD2, DNAH6, DDX21, BTNL3, HCK, FAM169A
